Organism: Homo sapiens
Source: ChEA3 tissue library, ovary
Content: genes co-expressed with the factor in samples of this tissue

Co-expressed genes (300):
IGLL5 SASH3 IGHV1-46 IGHG2 PTPRCAP CD79A IGKV1D-16 ITGAL IGKV1-12 IGHG3 SELPLG CD3E CORO1A IRF8 ZAP70 IGKV1-9 HBA1 WDFY4 ATP2A3 CCL21 MS4A1 IGKV1-39 NLRC3 TRAC TMC8
CD37 TENT5C PTK2B IL2RB CXCL13 IGKV2D-30 IGKV1OR2-6 FCMR SEPTIN1 BCL11B ARHGAP45 NAPSB JAK3 IGHV3-33 KLHL6 CCL19 TRBC2 IGHG1 TIFAB MZB1 IGLV3-27 GGA2 IGHV4-59 CD27 IGKV1OR2-108
MAPK9 ITGB2 ITGB7 MYO1G CCAR1 CD79B NOP56 IGHG4 FCGR2A HES7 CD4 MEF2C MMP9 IGLV1-51 CPNE5 STAT5A IGLV7-43 RP11-475C16.1 IGHA1 ARHGAP30 LCP2 TRBC1 IGLV5-45 HNRNPA1L3 AKNA
LCK TAGAP CD48 FERMT3 RAC2 IGKV2-18 IGHV3-48 SCAND3 SH2D3C NLRC5 IL2RG IGHV1-69 IGKV1-5 ZNF75A C1QC LAPTM5 DOCK8 ADCY9 CSF1R IGKC POU2F2 SSX13P LAX1 AC233755.1 GRAP
RASAL3 CST3 RASGRP2 LGALS9 ADGRG5 PLA2G2D IL16 IGLV9-49 IGLV3-21 DOCK2 IL21R CD38 NRROS AC016739.2 S1PR4 LIMD2 CYBC1 IGHD IGKV1-6 PEPD H2BP1 IGHV3-23 IGLV7-46 CH17-60O17.4 EVI2B
CSF2RB TRAF1 HLA-E GIMAP4 STAB1 ADA2 IGHV1-58 IGKV2D-28 IGKV1-33 MAP4K1 TYMP CCDC88C TNFRSF13C DERL3 SEMA4A IGLC1 PSD4 IGHV1-3 CD68 TYROBP WDR74 CACNA1H KMT2B IGLV4-3 CSK
CTB-133G6.1 C1QB CH17-262H11.1 PTPRC ARHGAP4 TBC1D10C PECAM1 IGKV1OR2-11 IGKV1OR2-9 SBF1 CD19 GMIP IGLV4-69 GRK2 GP1BA MAN2B1 CD22 RASSF5 IGHGP GNAI2P2 LILRB1 IGKV2-4 CARMIL2 GIMAP8 PIM2
GIMAP1-GIMAP5 NFATC1 IGHV3-11 PSMB10 CORO7-PAM16 OR2I1 SLCO2B1 RAPGEF1 CTC1 APOL3 IGHV3-63 TNFRSF14 TRAV8-4 ADCY7 TNFRSF4 CYTH4 GVINP1 TRAF3IP3 PIK3R5 PTAFR GUK1 AP000438.4 VEGFB RBM33 TIGIT
NCKAP1L HINT3 FGD2 GFI1 TAPBP D2HGDH HBB IGKV3D-15 RP11-1109M24.13 CDC5L XXBAC-BPG246D15.9 MEF2D SIPA1 RP11-302M6.4 NOTCH1 CBFA2T3 RP11-812E19.9 FBXW7 FBLN2 IGKV1D-32 FMNL1 RNPEPL1 TRANK1 INPP5D IGKV1-16
PRKD2 HLA-DPA1 IGLV5-48 IGKV1-32 TAPBPL PTGER4 SEMA4D IGKV2D-23 LRP1 IGHV1-18 IGHV3OR16-8 MPEG1 AC013264.1 ACAP1 LDLRAD4 KATNBL1P1 CCR2 TAF1D EVL RP11-709P2.1 C1QA FAM180B AC106901.1 PRMT2IP GTPBP1
PLXNB2 PIK3CD RCSD1 IGHA2 TBC1D27P VSIR E2F3P1 TBC1D22A COPE TCL1A ITGA4 UBA7 APLNR IGHV1-69-2 CCDC88B DBP APOE IGHV3-73 NCF1C IGLV1-40 IGLV2-8 ADRA2A CSKMT CIITA TRBV19
IGLV2-23 RASSF4 ZBTB45 KIAA0513 LRRC25 IGLV7-35 PREX1 PLEKHO2 CD93 SLC15A3 GAK S1PR3 ZNF565 IGKV4-1 CTDP1 ISG20 IGFLR1 SPN RP5-877J2.1 IGHV2-5 MYO9B SMARCE1P1 PTPN7 NHSL2 ARHGAP9

Transcription factor: IKZF1 (IKAROS family zinc finger 1)
